Set: MP:0004263 abnormal limb posture
Species: Mus musculus
Database: Enrichr library MGI Mammalian Phenotype 2017
Set type: genes associated with a phenotype

Genes (24):
Araf Cdo1 Clcn1 Cntn1 Cntnap1 Dnajc11 Egr3 Fig4 Gria2 Kif1a Large1 Lrsam1 Map1b Meox2 Myo5a Neurog2 Ntf3 Rnd3 Slc12a6 Slc6a9 Sox10 Stac3 Tcf15 Uggt1
